Plasmodium falciparum Fid3/India: curated Gene Ontology annotations
Source: UniProt-GOA
Evidence codes: ISS sequence or structural similarity

plasma membrane (cellular component, GO:0005886)
- MSP2 (Merozoite surface protein 2): located in, ISS
